RHOH (Homo sapiens): relations recorded in curated interaction databases

RHOH interacts with AAAS (BioGRID) [PMID 31871319]; ABCB7 (BioGRID) [PMID 31871319]; ABCC1 (BioGRID) [PMID 31871319]; ABCC5 (BioGRID) [PMID 31871319]; ABCD3 (BioGRID) [PMID 31871319]; ABCE1 (BioGRID) [PMID 31871319]; ACBD3 (BioGRID) [PMID 31871319]; ADCY9 (BioGRID) [PMID 31871319]; ADD1 (BioGRID) [PMID 31871319]; ADD3 (BioGRID) [PMID 31871319]; ADGRE5 (BioGRID) [PMID 31871319]; ADGRL2 (BioGRID) [PMID 31871319]; AFG3L2 (BioGRID) [PMID 31871319]; AHSG (BioGRID) [PMID 31871319]; AKAP12 (BioGRID) [PMID 31871319]; ALDH3A2 (BioGRID) [PMID 31871319]; ALPL (BioGRID) [PMID 31871319]; ANKLE2 (BioGRID) [PMID 31871319]; ANKRD26 (BioGRID) [PMID 31871319]; AP2M1 (BioGRID) [PMID 31871319]; AP3M1 (BioGRID) [PMID 31871319]; APPL2 (BioGRID) [PMID 31871319]; ARHGAP1 (BioGRID) [PMID 31871319]; ARHGDIA (BioGRID) [PMID 11368848, 11809807]; ARHGDIB (BioGRID/HPRD) [PMID 11368848, 11809807].
RHOH interacts with ARHGDIG (BioGRID/HPRD) [PMID 11809807]; ARL13B (BioGRID) [PMID 31871319]; ARL6IP5 (BioGRID) [PMID 31871319]; ATAD3A (BioGRID) [PMID 31871319]; ATP11A (BioGRID) [PMID 31871319]; ATP1A1 (BioGRID) [PMID 31871319]; ATP1B3 (BioGRID) [PMID 31871319]; ATP2B1 (BioGRID) [PMID 31871319]; ATP5MF-PTCD1 (BioGRID) [PMID 31871319]; ATP6V0A1 (BioGRID) [PMID 31871319]; AUP1 (BioGRID) [PMID 31871319]; BAIAP2 (BioGRID) [PMID 31871319]; BAIAP2L1 (BioGRID) [PMID 31871319]; BANP (IntAct/BioGRID) [PMID 32296183]; BASP1 (BioGRID) [PMID 31871319]; BET1 (BioGRID) [PMID 31871319]; BLTP1 (BioGRID) [PMID 31871319]; BLTP3A (BioGRID) [PMID 31871319]; BMPR2 (BioGRID) [PMID 31871319]; BRAF (BioGRID) [PMID 31871319]; BSG (BioGRID) [PMID 31871319]; C1orf226 (BioGRID) [PMID 31871319]; C2CD2 (BioGRID) [PMID 31871319]; C2CD5 (BioGRID) [PMID 31871319]; CABLES1 (BioGRID) [PMID 31871319].
RHOH interacts with CAD (BioGRID) [PMID 31871319]; CANX (BioGRID) [PMID 31871319]; CASK (BioGRID) [PMID 31871319]; CAV1 (BioGRID) [PMID 31871319]; CAVIN1 (BioGRID) [PMID 31871319]; CBARP (BioGRID) [PMID 31871319]; CCDC115 (BioGRID) [PMID 31871319]; CCDC28A (BioGRID) [PMID 31871319]; CCDC47 (BioGRID) [PMID 31871319]; CCDC8 (BioGRID) [PMID 31871319]; CCDC88A (BioGRID) [PMID 31871319]; CCNH (IntAct/BioGRID) [PMID 32296183]; CD44 (BioGRID) [PMID 31871319]; CD99 (BioGRID) [PMID 31871319]; CDC42 (BioGRID) [PMID 31871319]; CDC42BPA (BioGRID) [PMID 31871319]; CDC42BPB (BioGRID) [PMID 31871319]; CDC42EP1 (BioGRID) [PMID 31871319]; CDC42EP4 (BioGRID) [PMID 31871319]; CDCA3 (BioGRID) [PMID 31871319]; CDK16 (BioGRID) [PMID 31871319]; CDK5 (BioGRID) [PMID 31871319]; CDKAL1 (BioGRID) [PMID 31871319]; CDKN2A (BioGRID) [PMID 31871319]; CEMIP2 (BioGRID) [PMID 31871319].
RHOH interacts with CEP250 (BioGRID) [PMID 31871319]; CEP55 (BioGRID) [PMID 31871319]; CHCHD3 (BioGRID) [PMID 31871319]; CKAP4 (BioGRID) [PMID 31871319]; CLCN7 (BioGRID) [PMID 31871319]; CLDN3 (BioGRID) [PMID 31871319]; CLTC (BioGRID) [PMID 31871319]; CMPK1 (BioGRID) [PMID 31871319]; CNKSR1 (IntAct) [PMID 15670823]; CNNM3 (BioGRID) [PMID 31871319]; CNP (BioGRID) [PMID 31871319]; CPD (BioGRID) [PMID 31871319]; CPNE8 (BioGRID) [PMID 31871319]; CSE1L (BioGRID) [PMID 31871319]; CTNND1 (BioGRID) [PMID 27574848, 31871319]; CTPS2 (BioGRID) [PMID 33961781]; CXADR (BioGRID) [PMID 31871319]; CYFIP1 (BioGRID) [PMID 31871319]; DAAM1 (BioGRID) [PMID 31871319]; DAB2 (BioGRID) [PMID 31871319]; DAB2IP (BioGRID) [PMID 31871319]; DAG1 (BioGRID) [PMID 31871319]; DBN1 (BioGRID) [PMID 31871319]; DBT (BioGRID) [PMID 31871319]; DCBLD1 (BioGRID) [PMID 31871319].
RHOH interacts with DDOST (BioGRID) [PMID 31871319]; DDX47 (BioGRID) [PMID 31871319]; DDX56 (BioGRID) [PMID 31871319]; DECR2 (BioGRID) [PMID 31871319]; DEPDC1B (BioGRID) [PMID 31871319]; DHCR7 (BioGRID) [PMID 31871319]; DHFR (BioGRID) [PMID 31871319]; DHX30 (BioGRID) [PMID 31871319]; DLG1 (BioGRID) [PMID 31871319]; DLG5 (BioGRID) [PMID 31871319]; DPM1 (BioGRID) [PMID 31871319]; DSC2 (BioGRID) [PMID 31871319]; DSC3 (BioGRID) [PMID 31871319]; DSG2 (BioGRID) [PMID 31871319]; DST (BioGRID) [PMID 31871319]; EFNB1 (BioGRID) [PMID 31871319]; EFNB2 (BioGRID) [PMID 31871319]; EFR3A (BioGRID) [PMID 31871319]; EFR3B (BioGRID) [PMID 31871319]; EGFR (BioGRID) [PMID 31871319]; EHBP1 (BioGRID) [PMID 31871319]; EHD4 (BioGRID) [PMID 31871319]; ELFN2 (BioGRID) [PMID 31871319]; EMC1 (BioGRID) [PMID 31871319]; EMC2 (BioGRID) [PMID 31871319].
RHOH interacts with EMC3 (BioGRID) [PMID 31871319]; EPB41L1 (BioGRID) [PMID 31871319]; EPB41L5 (BioGRID) [PMID 31871319]; EPHA2 (BioGRID) [PMID 31871319]; EPHA7 (BioGRID) [PMID 31871319]; EPHB4 (BioGRID) [PMID 31871319]; ERAL1 (BioGRID) [PMID 31871319]; ERBIN (BioGRID) [PMID 31871319]; ERLIN1 (BioGRID) [PMID 31871319]; ESRP2 (BioGRID) [PMID 33961781]; ESYT1 (BioGRID) [PMID 31871319]; ESYT2 (BioGRID) [PMID 31871319]; ETF1 (BioGRID) [PMID 31871319]; FADS1 (BioGRID) [PMID 31871319]; FAM131B (BioGRID) [PMID 31871319]; FAM135A (BioGRID) [PMID 31871319]; FAM171A1 (BioGRID) [PMID 31871319]; FAM171B (BioGRID) [PMID 31871319]; FAM83B (BioGRID) [PMID 31871319]; FAM90A1 (IntAct/BioGRID) [PMID 32296183]; FAM91A1 (BioGRID) [PMID 31871319]; FARP1 (BioGRID) [PMID 31871319]; FERMT2 (BioGRID) [PMID 31871319]; FIBP (BioGRID) [PMID 31871319]; FKBP8 (BioGRID) [PMID 31871319].
RHOH interacts with FLOT1 (BioGRID) [PMID 31871319]; FLOT2 (BioGRID) [PMID 31871319]; FLRT2 (BioGRID) [PMID 31871319]; FLVCR1 (BioGRID) [PMID 31871319]; FMNL1 (BioGRID) [PMID 31871319]; FNBP1 (BioGRID) [PMID 31871319]; FTSJ1 (BioGRID) [PMID 31871319]; FYN (BioGRID) [PMID 31871319]; GANAB (BioGRID) [PMID 31871319]; GCDH (BioGRID) [PMID 31871319]; GDI1 (HPRD) [PMID 11809807]; GJA1 (BioGRID) [PMID 31871319]; GNAS (BioGRID) [PMID 31871319]; GNB4 (BioGRID) [PMID 31871319]; GOLGA4 (BioGRID) [PMID 31871319]; GOLGA5 (BioGRID) [PMID 31871319]; GOLGA8O (BioGRID) [PMID 31871319]; GOLGB1 (BioGRID) [PMID 31871319]; GORASP2 (BioGRID) [PMID 31871319]; GOSR2 (BioGRID) [PMID 31871319]; GPRC5A (BioGRID) [PMID 31871319]; GRWD1 (BioGRID) [PMID 31871319]; H1-1 (IntAct/BioGRID) [PMID 30021884]; H2AC4 (IntAct/BioGRID) [PMID 30021884]; H2AC8 (IntAct/BioGRID) [PMID 30021884].
RHOH interacts with H2BC9 (IntAct/BioGRID) [PMID 30021884]; H3-4 (IntAct/BioGRID) [PMID 30021884]; HACD3 (BioGRID) [PMID 31871319]; HLA-A (BioGRID) [PMID 31871319]; HLA-C (BioGRID) [PMID 31871319]; HMGN2 (IntAct/BioGRID) [PMID 30021884]; HNRNPUL2 (BioGRID) [PMID 31871319]; HSD17B10 (BioGRID) [PMID 31871319]; HSPD1 (BioGRID) [PMID 31871319]; IFNA10 (BioGRID) [PMID 33961781]; IFNGR1 (BioGRID) [PMID 31871319]; IGF2R (BioGRID) [PMID 31871319]; IGSF3 (BioGRID) [PMID 31871319]; IMMT (BioGRID) [PMID 31871319]; INPP5F (BioGRID) [PMID 31871319]; IQUB (IntAct/BioGRID) [PMID 32296183]; IRS4 (BioGRID) [PMID 31871319]; ITCH (BioGRID) [PMID 31871319]; ITGA1 (BioGRID) [PMID 31871319]; ITGA5 (BioGRID) [PMID 31871319]; ITGA6 (BioGRID) [PMID 31871319]; ITGAV (BioGRID) [PMID 31871319]; ITGB1 (BioGRID) [PMID 31871319]; ITGB1BP1 (IntAct/BioGRID) [PMID 32296183]; ITM2B (BioGRID) [PMID 31871319].
RHOH interacts with ITM2C (BioGRID) [PMID 31871319]; JAK1 (BioGRID) [PMID 31871319]; JPH1 (BioGRID) [PMID 31871319]; JUP (BioGRID) [PMID 31871319]; KANK2 (IntAct/BioGRID) [PMID 32296183]; KCNB2 (BioGRID) [PMID 31871319]; KCNH2 (IntAct/HPRD) [PMID 16169070]; KIAA1549 (BioGRID) [PMID 31871319]; KIDINS220 (BioGRID) [PMID 31871319]; KIF26B (BioGRID) [PMID 31871319]; KIRREL1 (BioGRID) [PMID 31871319]; KPNA1 (BioGRID) [PMID 31871319]; KTN1 (BioGRID) [PMID 31871319]; LAMTOR1 (BioGRID) [PMID 31871319]; LCK (BioGRID) [PMID 27574848]; LEMD3 (BioGRID) [PMID 31871319]; LLGL1 (BioGRID) [PMID 31871319]; LMAN1 (BioGRID) [PMID 31871319]; LMNB1 (BioGRID) [PMID 31871319]; LMNB2 (BioGRID) [PMID 31871319]; LNPEP (BioGRID) [PMID 31871319]; LONP1 (BioGRID) [PMID 31871319]; LRBA (BioGRID) [PMID 31871319]; LRIF1 (BioGRID/HPRD) [PMID 16169070]; LRRC49 (BioGRID) [PMID 31871319].
RHOH interacts with LRRC8A (BioGRID) [PMID 31871319]; LSR (BioGRID) [PMID 31871319]; LYN (BioGRID) [PMID 31871319]; MACROH2A1 (BioGRID) [PMID 31871319]; MAP2K2 (BioGRID) [PMID 31871319]; MAPKAP1 (BioGRID) [PMID 31871319]; MARCKS (BioGRID) [PMID 31871319]; MARK2 (BioGRID) [PMID 31871319]; MARK3 (BioGRID) [PMID 31871319]; MAVS (BioGRID) [PMID 31871319]; MBLAC1 (BioGRID) [PMID 32296183]; MBOAT7 (BioGRID) [PMID 31871319]; MCAM (BioGRID) [PMID 31871319]; MCM6 (BioGRID) [PMID 31871319]; MCU (BioGRID) [PMID 31871319]; MDN1 (BioGRID) [PMID 31871319]; MEST (BioGRID) [PMID 31871319]; MET (BioGRID) [PMID 31871319]; MFF (BioGRID) [PMID 31871319]; MICALL1 (BioGRID) [PMID 31871319]; MICOS13 (BioGRID) [PMID 31871319]; MINK1 (BioGRID) [PMID 31871319]; MLF2 (BioGRID) [PMID 31871319]; MMS19 (BioGRID) [PMID 31871319]; MPP7 (BioGRID) [PMID 31871319].
RHOH interacts with MPZL1 (BioGRID) [PMID 31871319]; MRPL16 (BioGRID) [PMID 31871319]; MTARC1 (BioGRID) [PMID 31871319]; MTARC2 (BioGRID) [PMID 31871319]; MTMR1 (BioGRID) [PMID 31871319]; MTOR (BioGRID) [PMID 31871319]; MTPAP (BioGRID) [PMID 31871319]; MTR (BioGRID) [PMID 31871319]; MTX2 (IntAct/BioGRID) [PMID 32296183]; MUC13 (BioGRID) [PMID 31871319]; MYL6B (BioGRID) [PMID 31871319]; MYO18A (BioGRID) [PMID 31871319]; MYO1C (BioGRID) [PMID 31871319]; MYO5A (BioGRID) [PMID 31871319]; MYO6 (BioGRID) [PMID 31871319]; MYOF (BioGRID) [PMID 31871319]; NCLN (BioGRID) [PMID 31871319]; NDC1 (BioGRID) [PMID 31871319]; NDUFA10 (BioGRID) [PMID 31871319]; NDUFS1 (BioGRID) [PMID 31871319]; NDUFS3 (BioGRID) [PMID 31871319]; NECTIN2 (BioGRID) [PMID 31871319]; NECTIN3 (BioGRID) [PMID 31871319]; NEDD8 (BioGRID) [PMID 31871319]; NEO1 (BioGRID) [PMID 31871319].
RHOH interacts with NIBAN2 (BioGRID) [PMID 31871319]; NIPSNAP1 (BioGRID) [PMID 31871319]; NIPSNAP2 (BioGRID) [PMID 31871319]; NISCH (BioGRID) [PMID 31871319]; NOS1AP (BioGRID) [PMID 31871319]; NOTCH1 (BioGRID) [PMID 31871319]; NOTCH2 (BioGRID) [PMID 31871319]; NSF (BioGRID) [PMID 31871319]; NSFL1C (BioGRID) [PMID 31871319]; NT5DC2 (BioGRID) [PMID 31871319]; NUMB (BioGRID) [PMID 31871319]; NUP155 (BioGRID) [PMID 31871319]; NUP205 (BioGRID) [PMID 31871319]; OCLN (BioGRID) [PMID 31871319]; OCRL (BioGRID) [PMID 31871319]; OLR1 (BioGRID) [PMID 31871319]; OSBPL10 (BioGRID) [PMID 31871319]; OSBPL11 (BioGRID) [PMID 31871319]; OSBPL8 (BioGRID) [PMID 31871319]; OSBPL9 (BioGRID) [PMID 31871319]; PACSIN2 (BioGRID) [PMID 31871319]; PACSIN3 (BioGRID) [PMID 31871319]; PADI1 (BioGRID) [PMID 31871319]; PAK2 (BioGRID) [PMID 31871319]; PANX1 (BioGRID) [PMID 31871319].
RHOH interacts with PARD3 (BioGRID) [PMID 31871319]; PCDH17 (BioGRID) [PMID 31871319]; PCDH7 (BioGRID) [PMID 31871319]; PDHX (BioGRID) [PMID 31871319]; PDZD8 (BioGRID) [PMID 31871319]; PEAK1 (BioGRID) [PMID 31871319]; PFKM (BioGRID) [PMID 31871319]; PFKP (BioGRID) [PMID 31871319]; PHACTR4 (BioGRID) [PMID 31871319]; PHB1 (BioGRID) [PMID 31871319]; PI4KA (BioGRID) [PMID 31871319]; PIK3CA (BioGRID) [PMID 31871319]; PIK3R1 (BioGRID) [PMID 31871319]; PIK3R2 (BioGRID) [PMID 31871319]; PKHD1 (BioGRID) [PMID 31871319]; PKN2 (BioGRID) [PMID 31871319]; PKP2 (BioGRID) [PMID 31871319]; PKP4 (BioGRID) [PMID 31871319]; PLCB4 (BioGRID) [PMID 31871319]; PLEKHA1 (BioGRID) [PMID 31871319]; PLEKHA5 (BioGRID) [PMID 31871319]; PLEKHA7 (IntAct/BioGRID) [PMID 32296183]; PLEKHG5 (IntAct) [PMID 32296183]; PLXNB2 (BioGRID) [PMID 31871319]; PODXL (BioGRID) [PMID 31871319].
RHOH interacts with POR (BioGRID) [PMID 31871319]; PPA1 (BioGRID) [PMID 31871319]; PPFIA1 (BioGRID) [PMID 31871319]; PPFIBP1 (BioGRID) [PMID 31871319]; PPIA (BioGRID) [PMID 31871319]; PREX1 (BioGRID) [PMID 31871319]; PRKACA (BioGRID) [PMID 31871319]; PRKCI (BioGRID) [PMID 31871319]; PRKN (BioGRID) [PMID 35256949]; PRORP (BioGRID) [PMID 31871319]; PRR5 (BioGRID) [PMID 31871319]; PSMD1 (BioGRID) [PMID 31871319]; PSMD12 (BioGRID) [PMID 31871319]; PTDSS1 (BioGRID) [PMID 31871319]; PTPN1 (BioGRID) [PMID 31871319]; PTPN13 (BioGRID) [PMID 31871319]; PTPRF (BioGRID) [PMID 31871319]; PTPRG (BioGRID) [PMID 31871319]; PTPRJ (BioGRID) [PMID 31871319]; PTPRS (BioGRID) [PMID 31871319]; PUS1 (BioGRID) [PMID 31871319]; RAB11B (BioGRID) [PMID 31871319]; RAB11FIP1 (BioGRID) [PMID 31871319]; RAB1A (BioGRID) [PMID 31871319]; RAB2A (BioGRID) [PMID 31871319].
RHOH interacts with RAB5C (BioGRID) [PMID 31871319]; RAB7A (BioGRID) [PMID 31871319]; RAB8A (BioGRID) [PMID 31871319]; RAB9A (BioGRID) [PMID 31871319]; RAI14 (BioGRID) [PMID 31871319]; RALGAPA1 (BioGRID) [PMID 31871319]; RALGAPB (BioGRID) [PMID 31871319]; RAP1B (BioGRID) [PMID 31871319]; RARS2 (BioGRID) [PMID 31871319]; RASAL2 (BioGRID) [PMID 31871319]; RELCH (BioGRID) [PMID 31871319]; RELL1 (BioGRID) [PMID 31871319]; RHOA (BioGRID) [PMID 31871319]; RICTOR (BioGRID) [PMID 31871319]; RIF1 (IntAct) [PMID 16169070]; RIPPLY1 (IntAct/BioGRID) [PMID 32296183]; ROBO1 (BioGRID) [PMID 31871319]; ROCK1 (BioGRID) [PMID 31871319]; ROCK2 (BioGRID) [PMID 31871319]; ROR2 (BioGRID) [PMID 31871319]; RPL38 (BioGRID) [PMID 31871319]; RPN1 (BioGRID) [PMID 31871319]; RPS12 (BioGRID) [PMID 31871319]; RRAS2 (BioGRID) [PMID 31871319]; RUFY1 (BioGRID) [PMID 31871319].
RHOH interacts with SAE1 (BioGRID) [PMID 31871319]; SBF1 (BioGRID) [PMID 31871319]; SCAMP1 (BioGRID) [PMID 31871319]; SCNM1 (IntAct/BioGRID) [PMID 32296183]; SCRIB (BioGRID) [PMID 31871319]; SDCBP (BioGRID) [PMID 31871319]; SDR39U1 (BioGRID) [PMID 31871319]; SEC22B (BioGRID) [PMID 31871319]; SEMA6A (BioGRID) [PMID 31871319]; SENP2 (BioGRID) [PMID 31871319]; SFXN1 (BioGRID) [PMID 31871319]; SFXN3 (BioGRID) [PMID 31871319]; SH3BP4 (BioGRID) [PMID 31871319]; SLC12A2 (BioGRID) [PMID 31871319]; SLC12A4 (BioGRID) [PMID 31871319]; SLC12A6 (BioGRID) [PMID 31871319]; SLC12A7 (BioGRID) [PMID 31871319]; SLC16A7 (BioGRID) [PMID 31871319]; SLC19A1 (BioGRID) [PMID 31871319]; SLC1A5 (BioGRID) [PMID 31871319]; SLC20A2 (BioGRID) [PMID 31871319]; SLC22A4 (BioGRID) [PMID 31871319]; SLC25A1 (BioGRID) [PMID 31871319]; SLC26A6 (BioGRID) [PMID 31871319]; SLC2A1 (BioGRID) [PMID 31871319].
RHOH interacts with SLC30A1 (BioGRID) [PMID 31871319]; SLC35B2 (BioGRID) [PMID 31871319]; SLC38A1 (BioGRID) [PMID 31871319]; SLC38A2 (BioGRID) [PMID 31871319]; SLC39A10 (BioGRID) [PMID 31871319]; SLC39A14 (BioGRID) [PMID 31871319]; SLC39A6 (BioGRID) [PMID 31871319]; SLC39A7 (BioGRID) [PMID 31871319]; SLC3A2 (BioGRID) [PMID 31871319]; SLC4A7 (BioGRID) [PMID 31871319]; SLC6A15 (BioGRID) [PMID 31871319]; SLC6A8 (BioGRID) [PMID 31871319]; SLC7A1 (BioGRID) [PMID 31871319]; SLC7A11 (BioGRID) [PMID 31871319]; SLC7A2 (BioGRID) [PMID 31871319]; SLC7A5 (BioGRID) [PMID 31871319]; SLC9A1 (BioGRID) [PMID 31871319]; SLCO4A1 (BioGRID) [PMID 31871319]; SLITRK4 (BioGRID) [PMID 31871319]; SLITRK5 (BioGRID) [PMID 31871319]; SMCR8 (BioGRID) [PMID 31871319]; SMN1 (BioGRID) [PMID 31871319]; SMN2 (BioGRID) [PMID 31871319]; SMPD4 (BioGRID) [PMID 31871319]; SNAP23 (BioGRID) [PMID 31871319].
RHOH interacts with SNAP29 (BioGRID) [PMID 31871319]; SNRPF (BioGRID) [PMID 31871319]; SNX2 (BioGRID) [PMID 31871319]; SOAT1 (BioGRID) [PMID 31871319]; SORL1 (IntAct/BioGRID) [PMID 32296183]; SPECC1 (BioGRID) [PMID 31871319]; SPINT2 (BioGRID) [PMID 31871319]; SPNS1 (BioGRID) [PMID 31871319]; SPRY4 (BioGRID) [PMID 31871319]; SPTAN1 (BioGRID) [PMID 31871319]; SPTBN1 (BioGRID) [PMID 31871319]; SPTBN2 (BioGRID) [PMID 31871319]; SRP9 (BioGRID) [PMID 31871319]; SRPRB (BioGRID) [PMID 31871319]; SSR1 (BioGRID) [PMID 31871319]; STEAP3 (BioGRID) [PMID 31871319]; STIM1 (BioGRID) [PMID 31871319]; STOM (BioGRID) [PMID 31871319]; STT3A (BioGRID) [PMID 31871319]; STT3B (BioGRID) [PMID 31871319]; STX10 (BioGRID) [PMID 31871319]; STX12 (BioGRID) [PMID 31871319]; STX16 (BioGRID) [PMID 31871319]; STX6 (BioGRID) [PMID 31871319]; STXBP3 (BioGRID) [PMID 31871319].
RHOH interacts with SUN1 (BioGRID) [PMID 31871319]; SUN2 (BioGRID) [PMID 31871319]; SUOX (IntAct/BioGRID) [PMID 32296183]; TAF4 (BioGRID) [PMID 31871319]; TBC1D5 (BioGRID) [PMID 31871319]; TBC1D8 (BioGRID) [PMID 31871319]; TCF19 (IntAct/BioGRID) [PMID 32296183]; TENM2 (BioGRID) [PMID 31871319]; TFB1M (BioGRID) [PMID 31871319]; TFRC (BioGRID) [PMID 31871319]; TGFBR1 (BIND/HPRD) [PMID 15761153]; THEM6 (BioGRID) [PMID 31871319]; TM9SF3 (BioGRID) [PMID 31871319]; TMEM209 (BioGRID) [PMID 31871319]; TMEM237 (BioGRID) [PMID 31871319]; TMEM59 (BioGRID) [PMID 31871319]; TMEM87A (BioGRID) [PMID 31871319]; TMPO (BioGRID) [PMID 31871319]; TNFRSF10A (BioGRID) [PMID 31871319]; TNFRSF10B (BioGRID) [PMID 31871319]; TOMM40 (BioGRID) [PMID 31871319]; TOP2B (BioGRID) [PMID 31871319]; TPGS1 (BioGRID) [PMID 31871319]; TPM3 (BioGRID) [PMID 31871319]; TPM4 (BioGRID) [PMID 31871319].
RHOH interacts with TRIM13 (BioGRID) [PMID 31871319]; TRIOBP (BioGRID) [PMID 31871319]; TRIP11 (BioGRID) [PMID 31871319]; TRMT10C (BioGRID) [PMID 31871319]; TRPM7 (BioGRID) [PMID 31871319]; TSC1 (BioGRID) [PMID 31871319]; TTC7B (BioGRID) [PMID 31871319]; TUBA1B (BioGRID) [PMID 31871319]; UACA (BioGRID) [PMID 31871319]; UBAC2 (BioGRID) [PMID 31871319]; UNC5B (BioGRID) [PMID 31871319]; USP6NL (BioGRID) [PMID 31871319]; USP9X (BioGRID) [PMID 31871319]; UTP14A (IntAct/BioGRID/HPRD) [PMID 16169070]; VAMP3 (BioGRID) [PMID 31871319]; VAMP7 (BioGRID) [PMID 31871319]; VANGL1 (BioGRID) [PMID 31871319]; VANGL2 (BioGRID) [PMID 31871319]; VAPB (BioGRID) [PMID 31871319]; VASN (BioGRID) [PMID 31871319]; VCP (BioGRID) [PMID 31871319]; VPS13A (BioGRID) [PMID 31871319]; VPS13B (BioGRID) [PMID 31871319]; VPS13D (BioGRID) [PMID 31871319]; VPS33B (BioGRID) [PMID 31871319].
RHOH interacts with VPS45 (BioGRID) [PMID 31871319]; VPS51 (BioGRID) [PMID 31871319]; VRK2 (BioGRID) [PMID 31871319]; WDR11 (BioGRID) [PMID 31871319]; WDR41 (BioGRID) [PMID 31871319]; WDR6 (BioGRID) [PMID 31871319]; WWP2 (BioGRID) [PMID 31871319]; XPNPEP1 (IntAct/BioGRID) [PMID 32296183]; XPOT (BioGRID) [PMID 31871319]; XPR1 (BioGRID) [PMID 31871319]; YARS1 (BioGRID) [PMID 31871319]; YARS2 (BioGRID) [PMID 31871319]; YES1 (BioGRID) [PMID 31871319]; YKT6 (BioGRID) [PMID 31871319]; ZAP70 (BioGRID) [PMID 27574848]; ZBTB33 (BioGRID) [PMID 27574848]; ZDHHC5 (BioGRID) [PMID 31871319].